# corneal dystrophy

Organism: Mus musculus
Source: Alliance of Genome Resources disease annotations
Evidence codes: IEA electronic annotation; TAS traceable author statement

Bilateral hereditary disorders of the cornea, usually autosomal dominant, which may be present at birth but more frequently develop during adolescence and progress slowly throughout life. Central macular dystrophy is transmitted as an autosomal recessive defect.

Associated genes (6):
- Vsx1 (visual system homeobox 1): implicated via orthology, IEA based on VSX1 (Hsa)
- Kera (keratocan): implicated via orthology, IEA based on KERA (Hsa)
- Tgfbi (transforming growth factor, beta induced): implicated, TAS (Tgfbi<em1Yaou>) PMID:32029872 | implicated via orthology, IEA based on TGFBI (Hsa)
- Tacstd2 (tumor-associated calcium signal transducer 2): implicated via orthology, IEA based on TACSTD2 (Hsa)
- Krt12 (keratin 12): implicated via orthology, IEA based on KRT12 (Hsa)
- Elovl4 (ELOVL fatty acid elongase 4): implicated via orthology, IEA based on ELOVL4 (Hsa)

Further genes annotated to more specific terms (24):
- Prdx3 (peroxiredoxin 3)
- Mcoln1 (mucolipin 1)
- Pax6 (paired box 6)
- Slc4a11 (solute carrier family 4, sodium bicarbonate transporter-like, member 11)
- Tcf4 (transcription factor 4)
- Loxhd1 (lipoxygenase homology domains 1)
- C3 (complement component 3)
- Ubiad1 (UbiA prenyltransferase domain containing 1)
- Col8a2 (collagen, type VIII, alpha 2)
- Pikfyve (phosphoinositide kinase, FYVE type zinc finger containing)
- Chst4 (carbohydrate sulfotransferase 4)
- Plcb3 (phospholipase C, beta 3)
- Gsn (gelsolin)
- Cyp4v3 (cytochrome P450, family 4, subfamily v, polypeptide 3)
- Agbl1 (ATP/GTP binding protein-like 1)
- Clu (clusterin)
- Grhl2 (grainyhead like transcription factor 2)
- Chst5 (carbohydrate sulfotransferase 5)
- Col17a1 (collagen, type XVII, alpha 1)
- Zeb1 (zinc finger E-box binding homeobox 1)
- Cdkn1a (cyclin dependent kinase inhibitor 1A)
- Tead1 (TEA domain family member 1)
- Dcn (decorin)
- Ovol2 (ovo like zinc finger 2)

Identifier: DOID:2566
Synonyms: CORNEAL DYSTROPHY, DOMINANT/RECESSIVE; Corneal Stromal Dystrophy; Groenouw's Dystrophies; Groenouw Dystrophies; hereditary corneal dystrophies; hereditary corneal dystrophy
Parent terms: is a corneal disease; is a Hereditary Eye Diseases
Child terms with annotated genes: Bietti crystalline corneoretinal dystrophy (1); epithelial and subepithelial dystrophy (6); epithelial-stromal TGFBI dystrophy (4); stromal dystrophy (5); corneal endothelial dystrophy (10); posterior polymorphous corneal dystrophy (5); foveal hypoplasia 1 (1); aniridia 1 (1); Sveinsson chorioretinal atrophy (1); corneal dystrophy-perceptive deafness syndrome (1); spondylometaphyseal dysplasia with corneal dystrophy (1)
